# glutathione transferase activity

Organism: Gallus gallus
Source: Gene Ontology annotations
Aspect: molecular function
Evidence codes: EXP inferred from experiment; IBA biological aspect of ancestor; IEA electronic annotation; ISS sequence or structural similarity

Catalysis of the reaction: RX + glutathione = an S-substituted glutathione + a halide anion + H+.

Genes annotated directly (7):
- GSTA2 (glutathione S-transferase alpha 2): enables, IEA; ISS; IBA
- HPGDS (hematopoietic prostaglandin D synthase): enables, EXP PMID:9657971; IEA; IBA
- GSTA3 (glutathione S-transferase alpha 3): enables, IEA; ISS; IBA
- LTC4S (leukotriene C4 synthase): enables, IBA
- LOC396380 (glutathione transferase): enables, IEA; IBA; ISS
- MGST3 (microsomal glutathione S-transferase 3): enables, IBA; IEA
- GSTM2 (glutathione S-transferase mu 2 (muscle)): enables, EXP PMID:10903867; IEA; IBA

Genes annotated directly: enables, IEA; IBA (9):
GSTA4, GSTK1, GSTO2, GSTT1, LANCL1, LOC100859645, LOC107050492, LOC395611, MGST1

Genes annotated directly: enables, IEA (5):
- GSTT1L (glutathione S-transferase theta 1-like)
- GSTZ1 (glutathione S-transferase zeta 1)
- MGST2 (microsomal glutathione S-transferase 2)
- P20137
- PTGES (prostaglandin E synthase)

Identifier: GO:0004364
Synonyms: glutathione conjugation reaction
Parent terms: is a transferase activity, transferring alkyl or aryl (other than methyl) groups
